Organism: Homo sapiens
Source: Gene Ontology annotations
Aspect: biological process
Evidence codes: IEA electronic annotation; ISS sequence or structural similarity

Genes annotated directly (1):
- TCF21 (transcription factor 21): involved in, ISS; IEA

Further genes annotated to more specific terms (213):
PCK2, PNPT1, IL6, SIX1, TGFB3, E2F7, FOXB1, BAAT, TBX1, CCND1, TAT, INHBB, MDK, FOXE1, APLN, ARID5B, UGT1A9, DKK3, PSAP, NCOR2, TGFBR3, WNT11, UGT1A4, EPHB3, HNRNPD,
NKX2-5, TGFB2, CYP1A1, VEGFA, TGFBR1, AKT2, MPST, SLC7A5, UGT1A8, FOXN1, CSN2, CEBPA, ELF3, DNAAF1, MMP2, CDO1, PPARA, AURKA, LSR, GFER, HOXA13, UGT1A3, NR0B1, DBP, WNT7B,
PERP, PHF2, SRD5A1, CDK5RAP3, STRA6, GPAT4, SLC22A4, NKX3-1, POU1F1, PROP1, SCRIB, WNT4, WNT3, UGT1A6, TG, SRSF5, NKX2-8, KRAS, WNT2, CCDC40, MSN, IGSF3, ALDH1A2, NHERF1, CAD,
PRL, ZBTB7B, TBX3, CITED2, AIRE, DUT, ACAT1, ZNF703, HOXB13, OTC, CEBPB, FGFR2, UPRT, NKX2-1, SRP54, NF1, SOX9, IRF6, UGT1A1, UPB1, INSM1, OXTR, RARA, HOXD13, GSTK1,
CEBPG, SOX3, PROX1, JAK2, EDNRA, COBL, DRD2, SALL1, SMARCC1, HESX1, NFKB1, CAV1, SIX3, MTX1, ARHGAP35, CSN3, FLT3, WNT10A, CCDC39, HAND2, CRHR1, ACER1, GATA6, PAX8, GHRH,
HNF1A, HOXD3, CLDN1, ALDH1A3, PCNA, ALOX15B, EPHA2, PRKCSH, PKD2, ASS1, FOXI3, PTF1A, NOTCH4, ARHGAP5, CSF1R, GLI2, MT-CO2, SOD1, AKT1, CRIP1, EDN1, ID2, NR5A2, PRLR, SMAD4,
HMGCS2, GUCD1, UGT1A10, IGF2R, CDH1, ATF2, GCM2, PCK1, MET, WT1, WLS, XBP1, ZIC3, INSR, RIPK3, RELA, LBH, HOXA9, SHH, ITGA2, RAP1A, FGF10, GLI1, NPHP3, CPT1A,
UGT1A7, SMAD3, CSNK2A2, VTN, NRG1, TUBB1, CRIPTO, SLC29A1, LATS1, HES1, UGT1A5, PROX2, PTCH1, IL10, BMP2, HOXA11, NCOA1, TSPO, ERBB4, PITX2, CA3, IHH, PCSK9, FOXH1, TGFB1,
SOX2, ZBTB1, PRMT5, SERPINA10, E2F8, FADD, UCP2, HOXA10, HNF1B, SRC, TNF, ASCL3, CPS1

GO term: gland development
The process whose specific outcome is the progression of a gland over time, from its formation to the mature structure. A gland is an organ specialised for secretion.
Identifier: GO:0048732
Parent terms: is a animal organ development
Child terms with annotated genes: liver development (90); salivary gland development (7); pituitary gland development (17); gland morphogenesis (17); adrenal gland development (16); prostate gland development (18); thyroid gland development (11); mammary gland development (52); exocrine pancreas development (4); lacrimal gland development (3); thymus development (16); sebaceous gland development (3); parathyroid gland development (4); Harderian gland development (1)
